# beta-catenin-TCF complex assembly

Organism: Xenopus tropicalis
Source: Gene Ontology annotations
Aspect: biological process
Evidence codes: IMP mutant phenotype

The aggregation, arrangement and bonding together of a set of components to form a beta-catenin-TCF complex.

Genes annotated directly (1):
- ctnnb1 (catenin beta 1): acts upstream of or within, IMP PMID:32894225 | involved in, IMP PMID:32894225

Identifier: GO:1904837
Synonyms: beta-catenin-TCF complex formation
Parent terms: is a protein-containing complex assembly
